Organism: Homo sapiens
Source: TransmiR v3, ChIP-seq

Level 1: binding at a predicted promoter (189):
hsa-mir-4714, hsa-mir-6757, hsa-mir-3133, hsa-mir-4292, hsa-mir-10401, hsa-mir-6829, hsa-mir-1184-2, hsa-mir-4310, hsa-mir-5188, hsa-mir-6808, hsa-mir-4797, hsa-mir-4638, hsa-mir-7-2, hsa-mir-8078, hsa-mir-19a, hsa-mir-661, hsa-mir-1908, hsa-mir-9898, hsa-mir-5787, hsa-mir-3657, hsa-mir-5584, hsa-mir-12132, hsa-mir-1184-3, hsa-mir-4737, hsa-mir-564,
hsa-mir-10400, hsa-mir-12136, hsa-mir-1206, hsa-mir-4767, hsa-mir-3143, hsa-let-7d, hsa-mir-4666a, hsa-mir-4500, hsa-mir-12122, hsa-mir-19b-1, hsa-mir-25, hsa-mir-10522, hsa-mir-4712, hsa-mir-1272, hsa-mir-3613, hsa-mir-192, hsa-mir-1179, hsa-mir-139, hsa-mir-8057, hsa-mir-583, hsa-mir-542, hsa-mir-10397, hsa-mir-4485, hsa-mir-612, hsa-mir-15a,
hsa-mir-4664, hsa-mir-1303, hsa-mir-4769, hsa-mir-3648-2, hsa-mir-4665, hsa-mir-106b, hsa-mir-607, hsa-mir-626, hsa-mir-648, hsa-mir-181a-2, hsa-mir-6743, hsa-mir-3648-1, hsa-mir-5088, hsa-mir-3187, hsa-mir-3176, hsa-mir-1207, hsa-mir-760, hsa-mir-219a-1, hsa-mir-190a, hsa-mir-330, hsa-mir-6787, hsa-mir-4763, hsa-mir-3650, hsa-mir-181b-2, hsa-mir-8075,
hsa-mir-4519, hsa-mir-5194, hsa-let-7b, hsa-mir-1915, hsa-mir-8089, hsa-mir-1234, hsa-mir-10396a, hsa-let-7a-3, hsa-mir-5587, hsa-mir-561, hsa-mir-30b, hsa-mir-5087, hsa-mir-6835, hsa-mir-30d, hsa-mir-8066, hsa-mir-1184-1, hsa-mir-6884, hsa-let-7i, hsa-mir-1302-3, hsa-mir-651, hsa-mir-1292, hsa-mir-10396b, hsa-mir-4754, hsa-mir-339, hsa-mir-10395,
hsa-mir-4734, hsa-mir-1205, hsa-mir-320a, hsa-mir-17, hsa-mir-1304, hsa-mir-142, hsa-mir-3193, hsa-mir-4726, hsa-mir-6131, hsa-mir-613, hsa-mir-563, hsa-mir-450a-1, hsa-mir-4304, hsa-mir-6859-2, hsa-mir-4296, hsa-mir-718, hsa-mir-3153, hsa-mir-659, hsa-mir-3912, hsa-mir-3944, hsa-mir-3180-1, hsa-mir-3919, hsa-mir-640, hsa-mir-7705, hsa-mir-570,
hsa-mir-3134, hsa-mir-4804, hsa-mir-3140, hsa-mir-1538, hsa-mir-4515, hsa-mir-1248, hsa-mir-99a, hsa-mir-4321, hsa-mir-3614, hsa-let-7f-1, hsa-mir-548ak, hsa-mir-4669, hsa-let-7a-1, hsa-mir-1302-10, hsa-mir-1291, hsa-mir-4637, hsa-mir-10394, hsa-mir-7845, hsa-mir-4492, hsa-mir-6762, hsa-mir-6717, hsa-mir-3190, hsa-mir-18a, hsa-mir-450b, hsa-mir-4530,
hsa-mir-3199-2, hsa-mir-1255a, hsa-mir-3917, hsa-mir-3610, hsa-mir-6516, hsa-mir-92a-1, hsa-mir-4477a, hsa-mir-125b-2, hsa-mir-4466, hsa-mir-2355, hsa-mir-4521, hsa-mir-6866, hsa-mir-1302-2, hsa-mir-3200, hsa-mir-20a, hsa-mir-3188, hsa-mir-4444-1, hsa-mir-191, hsa-mir-4473, hsa-mir-425, hsa-mir-7112, hsa-mir-34a, hsa-mir-3619, hsa-mir-194-2, hsa-mir-5582,
hsa-mir-4479, hsa-mir-1244-1, hsa-mir-16-1, hsa-mir-6737, hsa-mir-4474, hsa-mir-93, hsa-mir-3128, hsa-mir-3116-1, hsa-mir-4747, hsa-mir-6776, hsa-mir-938, hsa-mir-604, hsa-let-7c, hsa-mir-450a-2

Level 2: binding at a promoter supported by high-throughput data (155):
hsa-let-7f-2, hsa-let-7g, hsa-mir-101-1, hsa-mir-103a-2, hsa-mir-107, hsa-mir-1180, hsa-mir-1204, hsa-mir-1226, hsa-mir-1273c, hsa-mir-1285-1, hsa-mir-1290, hsa-mir-1296, hsa-mir-1306, hsa-mir-130b, hsa-mir-150, hsa-mir-151a, hsa-mir-1539, hsa-mir-1825, hsa-mir-1909, hsa-mir-1914, hsa-mir-22, hsa-mir-301b, hsa-mir-31, hsa-mir-3115, hsa-mir-3127,
hsa-mir-3132, hsa-mir-3136, hsa-mir-3137, hsa-mir-3150a, hsa-mir-3177, hsa-mir-3178, hsa-mir-324, hsa-mir-326, hsa-mir-33a, hsa-mir-3618, hsa-mir-3655, hsa-mir-3671, hsa-mir-3680-1, hsa-mir-3909, hsa-mir-4257, hsa-mir-4312, hsa-mir-4315-1, hsa-mir-4326, hsa-mir-4448, hsa-mir-4449, hsa-mir-4457, hsa-mir-4467, hsa-mir-4482, hsa-mir-4489, hsa-mir-4498,
hsa-mir-4512, hsa-mir-4647, hsa-mir-4651, hsa-mir-4655, hsa-mir-4657, hsa-mir-4658, hsa-mir-4663, hsa-mir-4672, hsa-mir-4684, hsa-mir-4695, hsa-mir-4700, hsa-mir-4738, hsa-mir-4745, hsa-mir-4748, hsa-mir-4749, hsa-mir-4761, hsa-mir-4765, hsa-mir-4766, hsa-mir-4782, hsa-mir-4786, hsa-mir-4793, hsa-mir-491, hsa-mir-5001, hsa-mir-5009, hsa-mir-5089,
hsa-mir-5090, hsa-mir-5094, hsa-mir-548a-3, hsa-mir-548aa-2, hsa-mir-548ar, hsa-mir-548d-1, hsa-mir-548j, hsa-mir-548s, hsa-mir-554, hsa-mir-558, hsa-mir-5695, hsa-mir-5697, hsa-mir-5698, hsa-mir-6079, hsa-mir-614, hsa-mir-625, hsa-mir-627, hsa-mir-629, hsa-mir-636, hsa-mir-637, hsa-mir-638, hsa-mir-641, hsa-mir-647, hsa-mir-6511a-1, hsa-mir-6512,
hsa-mir-6514, hsa-mir-658, hsa-mir-6719, hsa-mir-6726, hsa-mir-6732, hsa-mir-6739, hsa-mir-6747, hsa-mir-6748, hsa-mir-6753, hsa-mir-6754, hsa-mir-6759, hsa-mir-6764, hsa-mir-6766, hsa-mir-6768, hsa-mir-6770-1, hsa-mir-6775, hsa-mir-6782, hsa-mir-6793, hsa-mir-6797, hsa-mir-6816, hsa-mir-6823, hsa-mir-6824, hsa-mir-6825, hsa-mir-6832, hsa-mir-6838,
hsa-mir-6844, hsa-mir-6847, hsa-mir-6848, hsa-mir-6849, hsa-mir-6852, hsa-mir-6853, hsa-mir-6858, hsa-mir-6859-1, hsa-mir-6859-3, hsa-mir-6874, hsa-mir-6875, hsa-mir-6882, hsa-mir-711, hsa-mir-7111, hsa-mir-762, hsa-mir-7974, hsa-mir-7976, hsa-mir-8063, hsa-mir-8064, hsa-mir-8072, hsa-mir-922, hsa-mir-92b, hsa-mir-937, hsa-mir-939, hsa-mir-941-1,
hsa-mir-941-2, hsa-mir-941-3, hsa-mir-941-4, hsa-mir-941-5, hsa-mir-98

Transcription factor: CSTF2 (cleavage stimulation factor subunit 2)
